Organism: Homo sapiens
Source: DisGeNET, all sources
Class: Disease or Syndrome

Score 0.1 to 0.3 (2):
FBN1 TAB2

Score below 0.1, mostly text-mined (7):
FLNA AGT BMP4 CTNNB1 SMN1 SMN2 TGFB2

Disease: Mitral valve dysplasia
UMLS: C4721438
